TMEM43 (Homo sapiens): relations recorded in curated interaction databases

TMEM43 interacts with ACKR2 (BioGRID) [PMID 33961781]; ACP3 (BioGRID) [PMID 28675297]; AHCY (IntAct) [PMID 28877994]; APLP2 (BioGRID) [PMID 33961781]; APOA1 (IntAct/BioGRID) [PMID 28514442]; APOA5 (IntAct/BioGRID) [PMID 32296183]; ARL13B (IntAct/BioGRID) [PMID 32296183]; ARL6IP5 (BioGRID) [PMID 33961781]; ARMC8 (BioGRID) [PMID 29911972]; ATG2A (IntAct) [PMID 31412244]; ATP6V1E1 (BioGRID) [PMID 22939629]; BCL10 (BioGRID) [PMID 27991920]; BIRC3 (BioGRID) [PMID 30948266]; BRI3BP (BioGRID) [PMID 33961781]; BZW1 (IntAct/BioGRID) [PMID 26186194, 28514442]; BZW2 (IntAct/BioGRID) [PMID 28514442, 33961781]; CA9 (BioGRID) [PMID 28692057]; CANX (BioGRID) [PMID 35271311]; CARD10 (BioGRID) [PMID 27991920]; CAV2 (BioGRID) [PMID 33961781]; CAVIN3 (BioGRID) [PMID 33961781]; CCNF (BioGRID) [PMID 36114006]; CD63 (BioGRID) [PMID 33961781]; CFC1 (BioGRID) [PMID 33961781]; CFTR (IntAct/BioGRID) [PMID 17110338, 26618866].
TMEM43 interacts with CISD2 (IntAct/BioGRID) [PMID 32296183]; CLEC16A (BioGRID) [PMID 36538041]; CLPP (BioGRID) [PMID 32628020]; CLTA (BioGRID) [PMID 35271311]; CMTM5 (BioGRID) [PMID 33961781]; COG7 (BioGRID) [PMID 33961781]; CTBP1 (IntAct) [PMID 31041561]; CTTN (IntAct) [PMID 28877994]; CUL4B (IntAct/BioGRID) [PMID 22038470, 26186194, 28514442, 33961781]; DAD1 (BioGRID) [PMID 35271311]; DDOST (BioGRID) [PMID 35271311]; DDRGK1 (BioGRID) [PMID 32807901]; DDX28 (BioGRID) [PMID 22939629]; DNAJB9 (BioGRID) [PMID 33961781]; E2F4 (BioGRID) [PMID 35253629]; EGFR (BioGRID) [PMID 27991920]; EIF4A1 (BioGRID) [PMID 22939629]; EMC1 (BioGRID) [PMID 27342126]; EMC2 (BioGRID) [PMID 27342126]; EMC4 (BioGRID) [PMID 27342126]; EMD (IntAct) [PMID 21391237]; ENDOD1 (BioGRID) [PMID 33961781]; ESR2 (BioGRID) [PMID 29509190]; EXOC8 (BioGRID) [PMID 33961781]; FAF2 (IntAct/BioGRID) [PMID 22119785].
TMEM43 interacts with FAM209A (IntAct/BioGRID) [PMID 32296183]; FAM20C (BioGRID) [PMID 32149426]; FANCC (BioGRID) [PMID 33961781]; FANCD2 (BioGRID) [PMID 31180492]; FBXO32 (BioGRID) [PMID 33462405]; FDFT1 (IntAct/BioGRID/HPRD) [PMID 16169070]; FGA (IntAct/BioGRID) [PMID 32296183]; FGD5 (BioGRID) [PMID 33762435]; FKBP8 (IntAct/BioGRID) [PMID 32296183]; GGH (BioGRID) [PMID 33961781]; GOLT1B (IntAct/BioGRID) [PMID 26496610]; GPRASP2 (BioGRID) [PMID 24778252]; GRAMD2B (IntAct/BioGRID) [PMID 26871637, 32296183]; HNF4A (BIND) [PMID 14988562]; HTT (IntAct) [PMID 32814053]; IFI16 (BioGRID) [PMID 25693804]; ISG15 (IntAct/BioGRID) [PMID 26259872, 33024031]; KIF14 (BioGRID) [PMID 31586073]; KRTCAP2 (BioGRID) [PMID 35271311]; LMNA (BioGRID) [PMID 24623722]; LRRC59 (BioGRID) [PMID 34079125]; MAPT (IntAct) [PMID 35063084]; MCAT (BioGRID) [PMID 22939629]; MMGT1 (IntAct/BioGRID) [PMID 26496610]; MMS19 (BioGRID) [PMID 22678362].
TMEM43 interacts with MRPS5 (BioGRID) [PMID 22939629]; NAALADL1 (BioGRID) [PMID 33961781]; NAPA (IntAct) [PMID 28877994]; NAPG (IntAct) [PMID 28877994]; NTRK1 (BioGRID) [PMID 25921289]; OST4 (BioGRID) [PMID 35271311]; OTULIN (BioGRID) [PMID 36398858]; OTULINL (BioGRID) [PMID 31056421]; P2RY6 (IntAct/BioGRID) [PMID 30833792]; PCYT1B (IntAct/BioGRID) [PMID 32296183]; PDIA4 (BioGRID) [PMID 34079125]; PHGDH (IntAct) [PMID 28877994]; PLEKHA4 (BioGRID) [PMID 31091453]; PLEKHA7 (IntAct) [PMID 28877994]; PLIN3 (BioGRID) [PMID 26186194]; PPP6R2 (IntAct/BioGRID) [PMID 28514442]; PRKD1 (IntAct/BioGRID) [PMID 31980649]; PRKN (BioGRID) [PMID 35256949]; PSEN1 (IntAct/BioGRID) [PMID 25959826]; PTPRN (BioGRID) [PMID 27432908]; RAB11A (IntAct/BioGRID) [PMID 26496610]; RAB7A (IntAct/BioGRID) [PMID 26496610, 34432599]; RB1CC1 (BioGRID) [PMID 34226595]; REEP5 (BioGRID) [PMID 33961781]; REEP6 (BioGRID) [PMID 33961781].
TMEM43 interacts with RIGI (BioGRID) [PMID 32513696]; RMC1 (IntAct/BioGRID) [PMID 33144569]; RMND1 (BioGRID) [PMID 33961781]; RNF26 (BioGRID) [PMID 32614325]; RNF4 (BioGRID) [PMID 29180619]; RPN1 (IntAct/BioGRID) [PMID 28877994, 35271311]; RPN2 (BioGRID) [PMID 35271311]; RPRD1B (IntAct) [PMID 28877994]; RPSA (IntAct) [PMID 28877994]; RRBP1 (IntAct) [PMID 28877994]; RSPRY1 (IntAct) [PMID 28877994]; RTN1 (IntAct/BioGRID) [PMID 28514442, 33961781]; RTN4 (IntAct/BioGRID) [PMID 26186194, 28514442, 33961781]; SAAL1 (BioGRID) [PMID 33961781]; SAFB (IntAct) [PMID 28877994]; SCGB1A1 (IntAct/BioGRID) [PMID 32296183]; SDC4 (IntAct) [PMID 28877994]; SDF2L1 (BioGRID) [PMID 33961781]; SEC13 (IntAct) [PMID 28877994]; SEC23A (IntAct) [PMID 28877994]; SEC23B (IntAct) [PMID 28877994]; SEC24C (IntAct) [PMID 28877994]; SEC61B (BioGRID) [PMID 32788342, 34079125, 35271311]; SEH1L (IntAct) [PMID 28877994]; SEMA7A (IntAct) [PMID 28877994].
TMEM43 interacts with SEPHS1 (IntAct) [PMID 28877994]; SEPTIN2 (IntAct) [PMID 28877994]; SEPTIN7 (IntAct) [PMID 28877994]; SERPINH1 (IntAct) [PMID 28877994]; SET (IntAct) [PMID 28877994]; SETD1A (IntAct) [PMID 28877994]; SF1 (IntAct) [PMID 28877994]; SFPQ (IntAct) [PMID 28877994]; SFTPC (BioGRID) [PMID 33961781]; SGF29 (IntAct) [PMID 28877994]; SGTA (IntAct) [PMID 28877994]; SH3GL1 (IntAct) [PMID 28877994]; SH3KBP1 (IntAct) [PMID 28877994]; SHKBP1 (IntAct) [PMID 28877994]; SIAH1 (IntAct/BioGRID) [PMID 25416956, 25910212]; SIPA1L3 (IntAct) [PMID 28877994]; SLBP (IntAct) [PMID 28877994]; SLC12A4 (BioGRID) [PMID 22939629]; SLC2A1 (BioGRID) [PMID 33961781]; SLC39A4 (BioGRID) [PMID 26186194, 33961781]; SLC8A3 (BioGRID) [PMID 26186194]; SMN1 (IntAct) [PMID 28877994]; SMN2 (IntAct) [PMID 28877994]; SMTN (IntAct) [PMID 28877994]; SNRNP70 (IntAct) [PMID 28877994].
TMEM43 interacts with SNW1 (IntAct) [PMID 28877994]; SNX9 (IntAct) [PMID 28877994]; SORBS1 (IntAct) [PMID 28877994]; SORBS2 (IntAct) [PMID 28877994]; SPAG6 (BioGRID) [PMID 33961781]; SPINT1 (IntAct) [PMID 28877994]; SPPL2B (IntAct/BioGRID) [PMID 28514442, 33961781]; SPTAN1 (IntAct) [PMID 28877994]; SPTBN1 (IntAct) [PMID 28877994]; SQSTM1 (IntAct) [PMID 28877994]; SRC (IntAct) [PMID 28877994]; SRRM2 (IntAct) [PMID 28877994]; SRRT (IntAct) [PMID 28877994]; SRSF1 (BioGRID) [PMID 22939629]; SSR1 (IntAct) [PMID 28877994]; STAT3 (IntAct) [PMID 34591642]; STOML2 (IntAct) [PMID 28877994]; STON2 (IntAct) [PMID 28877994]; SUN2 (IntAct) [PMID 21391237]; SYNDIG1 (IntAct/BioGRID) [PMID 32296183]; SYNE3 (BioGRID) [PMID 34079125]; SYVN1 (BioGRID) [PMID 31056421]; TBRG4 (IntAct/BioGRID) [PMID 28514442]; TCTN2 (IntAct/BioGRID) [PMID 26638075]; TCTN3 (IntAct/BioGRID) [PMID 26638075].
TMEM43 interacts with TGOLN2 (BioGRID) [PMID 35696571]; TM4SF20 (BioGRID) [PMID 26186194, 33961781]; TM4SF5 (BioGRID) [PMID 33961781]; TMEM106A (BioGRID) [PMID 33961781]; TMEM106B (BioGRID) [PMID 33545068]; TMEM109 (BioGRID) [PMID 33961781]; TMEM41B (BioGRID) [PMID 30352685]; TMEM59 (BioGRID) [PMID 33961781]; TNIP1 (BioGRID) [PMID 36898370]; TOR3A (BioGRID) [PMID 26186194, 33961781]; TRIM13 (BioGRID) [PMID 32614325]; TRIM67 (BioGRID) [PMID 36215168]; TSPAN5 (BioGRID) [PMID 26186194]; TSPAN8 (BioGRID) [PMID 33961781]; TTC39C (BioGRID) [PMID 33961781]; UBAC2 (IntAct/BioGRID) [PMID 22119785]; UBQLN2 (BioGRID) [PMID 33277362]; UFL1 (BioGRID) [PMID 32807901]; UNC93B1 (IntAct/BioGRID) [PMID 30833792]; USP25 (IntAct/BioGRID) [PMID 32296183]; VAC14 (BioGRID) [PMID 33961781]; VAPA (IntAct/BioGRID) [PMID 26496610, 34079125]; VAPB (BioGRID) [PMID 34948065]; VIRMA (BioGRID) [PMID 29507755]; WDR5 (BioGRID) [PMID 33022573].
TMEM43 interacts with YIPF3 (IntAct/BioGRID) [PMID 28514442, 33961781]; ZCCHC12 (IntAct/BioGRID) [PMID 32296183]; ZMPSTE24 (BioGRID) [PMID 22939629]; ZNF598 (BioGRID) [PMID 28685749].